HPS3 (Homo sapiens): relations recorded in MSigDB transcription factor motif sets

HPS3 has its expression controlled by ARNT; ELK1; MYC; SREBF1.